# MP_DECREASED_URINE_OUTPUT

Organism: Mus musculus
Source: MSigDB 2026.2.Mm, Mammalian Phenotype Ontology

a reduction in the volume of urine produced and excreted or the absence of urine production and excretion

Members (31):
- Nmnat2 (nicotinamide nucleotide adenylyltransferase 2)
- Slc26a7 (solute carrier family 26, member 7)
- Ncoa3 (nuclear receptor coactivator 3)
- Ilk (integrin linked kinase)
- Cisd2 (CDGSH iron sulfur domain 2)
- Magi2 (membrane associated guanylate kinase, WW and PDZ domain containing 2)
- Wnk1 (WNK lysine deficient protein kinase 1)
- Phex (phosphate regulating endopeptidase homolog, X-linked)
- Ptprc (protein tyrosine phosphatase receptor type C)
- Podxl (podocalyxin-like)
- Cybb (cytochrome b-245, beta polypeptide)
- Gpr4 (G protein-coupled receptor 4)
- Actg2 (actin, gamma 2, smooth muscle, enteric)
- Mafb (MAF bZIP transcription factor B)
- Mmut (methylmalonyl-Coenzyme A mutase)
- Scnn1g (sodium channel, nonvoltage-gated 1 gamma)
- Agtr1a (angiotensin II receptor, type 1a)
- Aga (aspartylglucosaminidase)
- Atp6ap2 (ATPase, H+ transporting, lysosomal accessory protein 2)
- Thra (thyroid hormone receptor alpha)
- Vav2 (vav guanine nucleotide exchange factor 2)
- Braf (B-Raf proto-oncogene, serine/threonine kinase)
- Ptger1 (prostaglandin E receptor 1 (subtype EP1))
- Cyp4a10 (cytochrome P450, family 4, subfamily a, polypeptide 10)
- Nphp1 (nephronophthisis 1 (juvenile) homolog (human))
- Mmp17 (matrix metallopeptidase 17)
- Pou3f3 (POU domain, class 3, transcription factor 3)
- Myh11 (myosin, heavy polypeptide 11, smooth muscle)
- Tgfb1 (transforming growth factor, beta 1)
- Adm (adrenomedullin)
- Cyp11b2 (cytochrome P450, family 11, subfamily b, polypeptide 2)

Exact source: MP:0031358
